# autosomal dominant nonsyndromic deafness 1

Organism: Rattus norvegicus
Source: Alliance of Genome Resources disease annotations
Evidence codes: IEA electronic annotation

An autosomal dominant nonsyndromic deafness that is characterized by low frequency progressive hearing loss and has material basis in mutation in the DIAPH1 gene on chromosome 5q31.

Associated genes (1):
- Diaph1 (diaphanous-related formin 1): implicated via orthology, IEA based on DIAPH1 (Hsa)

Identifier: DOID:0110541
Synonyms: autosomal dominant deafness 1; autosomal dominant deafness 1, with or without thrombocytopenia; AUTOSOMAL DOMINANT NONSYNDROMIC HEARING LOSS 1; DFNA1; hereditary low frequency hearing loss 1; Konigsmark syndrome
Parent terms: is a autosomal dominant nonsyndromic deafness
